Organism: Homo sapiens
Source: CellMarker 2.0
Tissue: Lymphoid tissue
Condition: B cell type MALT lymphoma

Marker genes (6):
- BLA36: experiment (PMID 11842977)
- CD40 (CD40 molecule): experiment (PMID 11842977)
- CD74 (CD74 molecule): experiment (PMID 11842977)
- CD80 (CD80 molecule): experiment (PMID 11842977)
- CD86 (CD86 molecule): experiment (PMID 11842977)
- MS4A1 (membrane spanning 4-domains A1): reported as CD20; experiment (PMID 11842977)

Cell type: B cell, Lymphoid tissue, B cell type MALT lymphoma
Cell Ontology: CL:0000236
Papers: T and B cell repertoire in gastric lymph follicles in children with Helicobacter pylori infection. Pediatric pathology & molecular medicine 2002 (PMID 11842977)
